# TANGO2-related metabolic encephalopathy and arrythmias

Organism: Homo sapiens
Source: Rat Genome Database disease ontology annotations
Evidence codes: IAGP association of genotype and phenotype

A syndrome that is characterized by episodic metabolic degeneration affecting skeletal muscle, cardiac muscle, and the nervous system and that has material basis in homozygous or compound heterozygous mutation in the TANGO2 gene on chromosome 22q11.

Genes annotated directly (2):
- BICD2 (BICD cargo adaptor 2): IAGP from ClinVar PMID:25741868
- TANGO2 (transport and golgi organization 2 homolog): IAGP from ClinVar; IAGP from OMIM; IAGP from ClinVar PMID:16199547; 5 more

Identifier: DOID:0081386
Synonyms: MECRCN; METABOLIC CRISES, RECURRENT, WITH RHABDOMYOLYSIS, CARDIAC ARRHYTHMIAS, AND NEURODEGENERATION; METABOLIC CRISES WITH RHABDOMYOLYSIS, CARDIAC ARRHYTHMIAS, AND NEURODEGENERATION; recurrent metabolic encephalomyopathic crises associated with rhabdomyolysis, cardiac arrhythmias, and neurodegeneration; RECURRENT METABOLIC ENCEPHALOMYOPATHIC CRISES-RHABDOMYOLYSIS-CARDIAC ARRHYTHMIA-INTELLECTUAL DISABILITY SYNDROME; Recurrent Metabolic Encephalomyopathic Crises with Rhabdomyolysis, Cardiac Arrhythmias, and Neurodegeneration
Parent terms: is a autosomal recessive disease; is a syndrome; is a neuroaxonal dystrophy; is a Cardiac Arrhythmias; is a Rhabdomyolysis; is a Metabolic Brain Diseases
